# abnormal gamma-delta t cell number

Organism: Mus musculus (genes given as human orthologs)
Source: Harmonizome dataset MPO Gene-Phenotype Associations
Set type: phenotype
Association: gene-phenotype associations from phenotyping studies of knockout mice
Measurement: association by various assays depending on phenotype

anomaly in the number of immature or mature T cells expressing an gamma-delta T cell receptor complex (Mammalian Phenotype Ontology, MP_0008345)

Genes (42):
ABCB1 ADGRB1 B2M BCL11A CARD11 CCL25 CCR10 CCR9 CD247 CXCR2 DCBLD2 DNTT FAS FYN GATA3 ID3 IKZF1 IL15 IL15RA IL17A IL17F IL17RA IL23A IL2RG IL36R
IL7R ITK JAG2 LAT LCK NCKAP1L NFKB2 NLK PRKDC PTCRA PTPRC RAG1 RHOH RNF168 SIT1 SOX13 XPNPEP1

Link: http://www.informatics.jax.org/searches/Phat.cgi?id=MP:0008345
